5-Fluorouracil
Homo sapiens, DSigDB

Evidence: ChEMBL activity

Targets (2):
- HBB (hemoglobin subunit beta): Potency 12589.3 nM
- TYMS (thymidylate synthetase)
